Organism: Homo sapiens
Source: Harmonizome dataset DGIdb Drug Targets 2026
Set type: drug
Association: protein-drug associations by data aggregation and curation
Measurement: association by data aggregation

Genes (2):
CCKAR, CCKBR

Set: CERULETIDE
A decapeptide comprising 5-oxoprolyl, glutamyl, aspartyl, O-sulfotyrosyl, threonyl, glycyl, tryptopyl, methionyl, aspartyl and phenylalaninamide residues in sequence. Found in the skins of certain Australian amphibians, it is an analogue of the gastrointestinal peptide hormone cholecystokinin and stimulates gastric, biliary, and pancreatic secretion. It is used in cases of paralysis of the intestine (paralytic ileus) and as a diagnostic aid in pancreatic malfunction. (Chemical Entities of Biological Interest Ontology, CHEBI_59219)
Link: https://dgidb.org/results?searchType=drug&searchTerms=CERULETIDE
